Relations of Homo sapiens SULT1A2 in curated interaction databases, through Pathway Commons

SULT1A2 interacts with ADSL (BioGRID) [PMID 33961781]; BRD2 (BioGRID) [PMID 30554943]; CALCOCO2 (IntAct/BioGRID) [PMID 26186194, 28514442, 33961781]; LAMTOR1 (BioGRID) [PMID 34079125]; NIF3L1 (IntAct/BioGRID) [PMID 25416956]; NUP155 (BioGRID) [PMID 34079125]; PHF11 (IntAct/BioGRID) [PMID 26186194, 28514442, 33961781]; POLR1G (BioGRID) [PMID 34079125]; POLR2C (BioGRID) [PMID 34079125]; SMN1 (IntAct) [PMID 21900206]; SMN2 (IntAct) [PMID 21900206]; STX19 (IntAct/BioGRID) [PMID 26186194, 28514442, 33961781]; SULT1A1 (IntAct/BioGRID) [PMID 26186194, 28514442, 33961781]; SULT1A3 (IntAct/BioGRID) [PMID 26186194, 28514442, 33961781]; SULT1A4 (IntAct/BioGRID) [PMID 26186194, 28514442, 33961781]; SULT1C2 (BioGRID) [PMID 33961781]; SULT2B1 (BioGRID) [PMID 33961781]; SULT4A1 (BioGRID) [PMID 33961781]; TK1 (IntAct) [PMID 21900206]; TRAPPC3 (BioGRID) [PMID 26186194]; TRAPPC9 (IntAct/BioGRID) [PMID 26186194, 28514442, 33961781].